microRNA set: GO0052844 inositol 3 diphosphate 1 2 4 5 6 pentakisphosphate diphosphatase activity
Species: Homo sapiens
Database: miEAA, miRWalk GO mature

microRNAs (5):
- hsa-miR-16-5p
- hsa-let-7f-5p
- hsa-miR-30c-5p
- hsa-let-7a-5p
- hsa-miR-766-3p
